GO term: GDP biosynthetic process
Species: Caenorhabditis elegans
Database: Gene Ontology annotations
Description: The chemical reactions and pathways resulting in the formation of GDP, guanosine 5'-diphosphate.
Identifier: GO:0046711
Synonyms: GDP anabolism; GDP biosynthesis; GDP formation; GDP synthesis
Parent terms: is a purine ribonucleotide biosynthetic process; is a purine ribonucleoside diphosphate biosynthetic process; is a GDP metabolic process
Aspect: biological process
Evidence codes: IBA biological aspect of ancestor

Genes annotated directly (1):
- guk-1 (guanylate kinase): involved in, IBA
